polyprenyldihydroxybenzoate methyltransferase activity
Homo sapiens, Gene Ontology annotations

Catalysis of the reaction: a 3,4-dihydroxy-5-all-trans-polyprenylbenzoate + S-adenosyl-L-methionine = a 3-methoxy,4-hydroxy-5-all-trans-polyprenylbenzoate + S-adenosyl-L-homocysteine + H+.

Identifier: GO:0010420
Synonyms: 3,4-dihydroxy-5-polyprenylbenzoic acid O-methyltransferase activity
Parent terms: is a S-adenosylmethionine-dependent methyltransferase activity
Aspect: molecular function
Evidence codes: IBA biological aspect of ancestor; IDA direct assay; IEA electronic annotation; NAS non-traceable author statement; TAS traceable author statement

Genes annotated directly (1):
- COQ3 (coenzyme Q3, methyltransferase): enables, IDA (part of ubiquinone biosynthetic process) PMID:38425362; TAS; IEA; IBA

Complexes and other annotated entities (1):
- CoQ biosynthetic complex: enables, NAS PMID:28927698
